GOBP_CHEMICAL_SYNAPTIC_TRANSMISSION_POSTSYNAPTIC
Mus musculus, MSigDB 2026.2.Mm, GO biological process

chemical synaptic transmission, postsynaptic

Exact source: GO:0099565

Members (148):
Abat, Adora1, Adora2a, Adrb1, Adrb2, Afdn, Anks1b, App, Atxn1, Baiap2, Bdnf, Begain, Cacnb3, Cbln1, Cdk5, Celf4, Chrm5, Chrna1, Chrna10, Chrna2, Chrna3, Chrna4, Chrna5, Chrna6, Chrna7,
Chrna9, Chrnb1, Chrnb2, Chrnb3, Chrnb4, Chrnd, Chrne, Chrng, Ckap5, Cntnap2, Crh, Cux2, Cx3cl1, Dbn1, Dgki, Dlg4, Dmpk, Drd4, Dvl1, Eea1, Eif4a3, Eif4a3l1, Eif4a3l2, Elovl4, Erbb4,
Fmr1, Gabrb3, Ghrl, Glra1, Glra2, Glra3, Glra4, Glrb, Gria1, Gria2, Grid2, Grik1, Grik2, Grik5, Grin1, Grin2a, Grin2b, Grin2c, Grin2d, Grip1, Grip2, Grk2, Grm5, Gsk3b, Hcrt,
Igsf11, Igsf9b, Insyn1, Insyn2a, Kcnk2, Lrrk2, Mapk8ip2, Mecp2, Mef2c, Met, Mpp2, Mtmr2, Neto1, Ngfr, Nlgn1, Nlgn2, Nlgn3, Nlgn4l, Notch1, Npas4, Npff, Nrxn1, Nsf, Ntrk2, Ntsr1,
Oprm1, P2rx1, P2rx2, P2rx3, P2rx4, P2rx5, P2rx6, P2rx7, Pclo, Plk2, Pnoc, Ppp1r9a, Ppp3ca, Prkar1b, Prkcz, Prkn, Pten, Ptk2b, Rab3gap1, Reln, Rgs4, Rims1, Rims2, S1pr2, Sez6,
Sh3gl1, Shank1, Shank3, Slc17a7, Slc1a7, Slc29a1, Slc8a2, Slc8a3, Snca, Ssh1, Stx1a, Stx1b, Sv2a, Sv2c, Syne1, Syt1, Tbc1d24, Tmem108, Tmem25, Trpv1, Unc13b, Wnt7a, Zmynd8
